# BIOCARTA_RHO_PATHWAY

Organism: Mus musculus
Source: MSigDB 2026.2.Mm, BioCarta pathways

Rho cell motility signaling pathway. RhoA is a small G-protein in the Rho family that regulates cell morphology via actin cytoskeleton reorganization in response to extracellular signals. The majority of RhoA activations is due to disruption of intramolecular autoinhibitory interactions. Changes in cytoskeletal structure and other aspects of cell structure are involved in cell morphology. RhoA is activated by GEF factors, and repressed by GAPs. GEFs are guanine nucleotide exchange factors. GAPs are GTPase-activating proteins. The RhoGAP ARHGAP1 also acts as a GAP for Rac and CDC42. Active RhoA increases the stability of actin-based structures such as stress fibers and focal adhesions. Several different factors downstream of RhoA act on cytoskeletal structures to affect stability of these structures. Rock1 provides a direct link from RhoA to cell morphology through phosphorylation of the myosin light chain. Rock1 also phosphorylates and activates LIM kinase, which phosphorylates cofilin. Cofilin stimulates actin depolymerization and changes in cell structure, and phosphorylation of cofilin by LIM kinase represses this activity. According to Nimnual et al. Rho activity is reduced as a result of Rac-induced redox-dependent inhibition. Related Disease: Non-syndromic deafness appears to be the result of amino acid substitutions in the 52-amino acid C-terminal end of Dia 1. This modification creates a constituatively active Dia 1 protein. A mutation in the RhoGAP Oligophrenin-1 is thought to contribute to a form of mental retardation due to loss of Rho inhibition in neuronal development.

Members (20):
Arhgef1, Rock1, Pfn1, Arhgef5, Baiap2, Limk1, Mylpf, Pip5k1b, Arhgap4, Gsn, Arhgap6, Diaph1, Mylk, Arhgap5, Tln1, Vcl, Pip5k1a, Rhoa, Ppp1r12b, Ophn1
